Set: KEPONE
Species: Homo sapiens
Database: Harmonizome dataset DGIdb Drug Targets 2026
Link: https://dgidb.org/results?searchType=drug&searchTerms=KEPONE
Set type: drug
Association: protein-drug associations by data aggregation and curation
Measurement: association by data aggregation

Genes (12):
- RORC (RAR related orphan receptor C)
- HSP90AA1 (heat shock protein 90 alpha family class A member 1)
- NR3C1 (nuclear receptor subfamily 3 group C member 1)
- PPARG (peroxisome proliferator activated receptor gamma)
- GLP1R (glucagon like peptide 1 receptor)
- ESR1 (estrogen receptor 1)
- ATXN2 (ataxin 2)
- KCNH2 (potassium voltage-gated channel subfamily H member 2)
- VDR (vitamin D receptor)
- NFE2L2 (NFE2 like bZIP transcription factor 2)
- CYP3A4 (cytochrome P450 family 3 subfamily A member 4)
- AR (androgen receptor)
